Factor: mef-2 (MEF2 transcription factor homolog)
Species: Caenorhabditis elegans
Database: ChIP-Atlas target genes
Method: ChIP-seq peaks within 1 kb of the transcription start site, averaged over public experiments; at most 1,000 genes are listed

Genes ranked by mean peak score (328):
rpl-3, F53C3.6, F39E9.14, C26H9A.3, clec-9, Y80D4G.2, cdc-48.1, rpl-15, K11H12.8, K11H12.1, mif-3, F13G3.10, rpl-35, iff-2, F54C9.14, C55C3.8, tasp-1, rnf-113, K01G5.10, Y62E10A.3, rpl-18A, Y17G9B.5, rpl-12, lin-54, egg-5,
Y57G11C.8, ska-3, rps-12, srv-21, serp-1.1, cox-5A, sre-47, lin-1, tag-340, nhl-2, Y51B9A.5, ztf-7, cct-8, Y55F3AR.2, attf-2, F09G2.2, cyc-2.1, eelo-2, ZK1248.17, H41C03.3, npr-23, set-16, drr-2, tub-2, puf-9,
atat-2, Y71G12A.5, wapl-1, htz-1, fbxa-75, srz-32, pqn-51, K11D12.14, ntl-11, frm-5.2, mog-4, prp-19, emb-1, K10D2.5, spcs-3, rps-15, Y57G11C.1130, K12H4.5, K12H4.3, F36A2.9, rps-20, ekl-4, vps-37, cbp-1, cox-6B,
nduc-2, Y71H2AM.20, nrde-2, atad-3, Y105C5A.1272, Y105C5A.1268, rpl-37A, bop-1, set-21, rpl-7A, K08D8.6, K08D8.1, spc-1, top-2, npp-3, clc-23, mrpl-28, vps-25, cka-2, vig-1, haf-3, F57A10.2, F59A6.11, dlk-1, snr-4,
cmtr-1, Y47H10A.4, Y71A12B.12, mcrs-1, atp-1, tra-3, dld-1, nspg-9, lig-4, akap-17A, clk-2, C07H6.2, rps-3A, nhr-47, ifet-1, dnj-19, hmgs-1, F25B4.4, F17E5.2, tomm-20, gbas-1, eef-1A.2, sec-61.G, F32D8.13, ttc-7,
let-70, klc-1, ddp-1, atg-7, T27A8.7, Y59A8B.24, K08F11.1, gmps-1, cap-2, lin-9, sqd-1, hsp-3, C15H9.5, srh-246, clec-47, egl-30, C53H9.4, supr-1, rpl-11.2, dnj-9, dnj-28, rps-28, rbc-2, pdhk-2, cnk-1,
ndua-8, Y54F10AM.15, Y41D4B.4, nhr-1, K02A6.3, trf-2, tim-1, gpap-1, Y75B8A.23, scpr-1, malt-1, ceh-38, vps-60, eif-3.C, F41E6.15, nlp-4, lam-1, W03F8.4, F59C6.18, glit-1, dnj-14, spas-1, unc-108, srt-28, C24B9.3,
ugt-24, C49A9.6, sms-2, rund-1, ndk-1, arr-1, cert-1, fipr-17, aak-2, Y48A6B.3, meic-1, W09C5.12, Y62F5A.12, Y25C1A.8, pkhm-2, ubq-2, his-37, frg-1, ZK1010.2, C50F4.6, rab-18, par-2, nra-2, lin-53, kin-1,
kbp-4, tent-5, mdt-26, ift-43, fut-3, nduf-2.2, epg-7, dlc-1, pole-3, wip-1, rps-15A, rfc-4, polh-1, larp-1, eef-1A.1, C33A12.4, C33A12.3, F08G5.3, spe-15, trap-3, sec-61.B, dpy-23, cyc-1, mig-38, F40F11.3,
scpl-3, H18N23.2, F22F7.7, vha-12, Y1A5A.1, C36E8.6, eef-1G, ctf-4, crt-1, mans-3, ears-2, uncp-18, ZK1053.2, M70.5, ucr-2.2, fbxb-58, rgs-8.2, rgs-8.1, lin-59, myrf-1, mig-5, eef-2, clsp-1, cct-1, mtm-3,
hrpk-1, T13C5.6, C14F11.7, mdl-1, epn-1, cec-1, trap-2, ile-2, T26A8.4, pdtf-1, rme-4, hat-1, M03C11.3, lgg-2, zip-2, tba-2, C47B2.2, tba-1, cox-5B, cebp-1, H05C05.2, Y97E10AR.1, F07H5.13, vps-32.1, tag-30,
rpl-9, pigm-1, lpd-7, let-92, icd-1, eif-2Bgamma, ech-2, C56C10.7, B0491.6, zfp-3, chd-7, bet-2, sec-15, T13G4.4, K08E7.8, C28G1.2, fmo-2, egl-21, T28B8.1, B0511.11, ntl-2.1, pir-2, C37C3.9, C37C3.2, C37C3.18,
str-52, srbc-20, K10C3.4, C53C11.4, swsn-7, F54F2.6, mif-4, ipla-6, F02E9.5, egl-3, syd-2, Y43F4A.4, hmg-1.2, elk-2, ztf-14, tra-1, unc-54, nmy-2, nmy-1, myo-5, myo-3, myo-2, myo-1, hlh-1, ceh-34,
ceh-33, unc-15, mrpl-38
